HP_STEREOTYPIC_WHOLE_BODY_MOVEMENTS
Homo sapiens, MSigDB 2026.2.Hs, Human Phenotype Ontology

Stereotypic whole-body movements. Abnormal movements of the whole body. []

Exact source: HP:5200019

Members (13):
AFF2, DPAGT1, GNB2, KDM6B, KIF15, KLHL20, MSL2, NEXMIF, RAI1, TAF4, WDR26, YME1L1, ZSWIM6
